# increased number of cells with 1C DNA content

Organism: Schizosaccharomyces pombe
Source: PomBase single-locus phenotype annotations

A cell population phenotype in which a greater than normal number of cells contain 1C DNA content. This may result from cell cycle arrest or delay.

Genes whose perturbation gives this phenotype (45):
- rad1 (checkpoint clamp complex protein Rad1): rad1delta (deletion, Flow cytometry data) PMID:23173672
- ash2 (Set1C complex and Lid2 complex subunit Ash2-trithorax family): ash2delta (deletion, Flow cytometry data) PMID:23173672
- mtl16 (methyltransferase Mtl16): mtl16delta (deletion, Flow cytometry data) PMID:23173672
- snf5 (SWI/SNF complex subunit Snf5): snf5delta (deletion, Flow cytometry data) PMID:23173672
- reb1 (RNA polymerase I transcription termination factor/ RNA polymerase II transcription factor Reb1): reb1+ (wild_type, Overexpression, Flow cytometry data) PMID:21118960
- SPOM_SPBC2A9.02 (NAD-dependent epimerase/dehydratase family protein): SPBC2A9.02delta (deletion, Flow cytometry data) PMID:23173672
- hsk1 (Dbf4(Dfp1)-dependent protein kinase Hsk1): hsk1::ura4+ (disruption, Not assayed or wild type, Flow cytometry data) PMID:7621824
- man1 (LEM domain-containing protein Man1): man1delta (deletion, Flow cytometry data) PMID:23173672
- rum1 (CDK inhibitor Rum1): rum1+ (wild_type, Overexpression, Flow cytometry data) PMID:9552380
- spd1 (ribonucleotide reductase (RNR) inhibitor): spd1+ (wild_type, Overexpression, Flow cytometry data) PMID:8887552
- cdt1 (DNA replication licensing factor Cdt1): cdt1+ (wild_type, Knockdown, Flow cytometry data) PMID:17531813
- rep2 (transcriptional activator MBF subunit Rep2): rep2delta (deletion, Flow cytometry data) PMID:23173672
- res1 (MBF transcription factor complex subunit Res1): res1delta398 (partial_amino_acid_deletion, Overexpression, Flow cytometry data) PMID:7739540; res1delta448 (partial_amino_acid_deletion, Overexpression, Flow cytometry data) PMID:7739540; res1+ (wild_type, Overexpression, Flow cytometry data) PMID:7739540
- cig1 (G1/S-specific B-type cyclin Cig1): cig1delta (deletion, Flow cytometry data) PMID:1829983
- ppk18 (serine/threonine protein kinase Ppk18): ppk18+ (wild_type, Overexpression, Flow cytometry data) PMID:26776736
- srs2 (UvrD subfamily ATP-dependent DNA helicase): srs2delta (deletion, Flow cytometry data) PMID:23173672
- trk1 (plasma membrane potassium ion transmembrane transporter Trk1): trk1delta (deletion, Flow cytometry data) PMID:23173672
- gcn5 (SAGA complex histone acetyltransferase catalytic subunit Gcn5): gcn5delta (deletion, Flow cytometry data) PMID:23173672; gcn5delta (deletion, Flow cytometry data) PMID:25015293
- tcg1 (single-stranded telomeric-binding protein Tgc1): tcg1delta (deletion, Flow cytometry data) PMID:23173672
- ers1 (RNA-silencing factor Ers1): ers1delta (deletion, Flow cytometry data) PMID:23173672
- pin1 (peptidyl-prolyl cis-trans isomerase Pin1): pin1+ (wild_type, Overexpression, Flow cytometry data) PMID:11707530
- myo1 (myosin I myo1): myo1delta (deletion, Flow cytometry data) PMID:23173672
- sld3 (DNA replication pre-initiation complex subunit Sld3): sld3-10 (amino_acid_mutation, Not assayed or wild type, Flow cytometry data) PMID:12006645; sld3-41 (amino_acid_mutation, Not assayed or wild type, Flow cytometry data) PMID:12006645; sld3-52 (amino_acid_mutation, Not assayed or wild type, Flow cytometry data) PMID:12006645
- rst2 (DNA-binding transcription factor, glucose starvation sensing, Rst2): rst2+ (wild_type, Overexpression, Flow cytometry data) PMID:29316864; rst2-C2H2delta (partial_amino_acid_deletion, Overexpression, Flow cytometry data) PMID:29316864
- clr4 (histone lysine H3-K9 methyltransferase (Suv39) Clr4): clr4delta (deletion, Flow cytometry data) PMID:23173672
- cch1 (calcium channel protein Cch1): cch1delta (deletion, Flow cytometry data) PMID:23173672
- cig2 (G1/S-specific B-type cyclin Cig2): cig2delta (deletion, Flow cytometry data) PMID:8887552; cig2+ (wild_type, Overexpression, Flow cytometry data) PMID:12093738
- ulp2 (SUMO deconjugating cysteine peptidase Ulp2): ulp2delta (deletion, Flow cytometry data) PMID:23173672
- set1 (histone H3-K4 methyltransferase Set1): set1delta (deletion, Flow cytometry data) PMID:23173672
- ltv1 (ribosome biogenesis protein Ltv1): ltv1delta (deletion, Flow cytometry data) PMID:23173672
- tel2 (TTT co-chaperone complex LRR repeat subunit Tel2): tel2delta (deletion, Flow cytometry data) PMID:17189249
- cdc2 (cyclin-dependent protein kinase Cdk1/Cdc2): cdc2-DL50 (partial_nucleotide_deletion, Overexpression, Flow cytometry data) PMID:7774573; cdc2-3w (amino_acid_mutation, Not assayed or wild type, Flow cytometry data) PMID:8887552
- rps2401 (40S ribosomal protein eS24): rps2401delta (deletion, Flow cytometry data) PMID:23173672
- ssb1 (DNA replication factor A subunit Ssb1): ssb1-R339H (amino_acid_mutation, Not assayed or wild type, Other) PMID:9111307
- cdc18 (MCM loader): cdc18-15 (amino_acid_mutation, Not assayed or wild type, Flow cytometry data) PMID:11030343; cdc18-58 (amino_acid_mutation, Not assayed or wild type, Flow cytometry data) PMID:11030343; cdc18+ (wild_type, Knockdown, Flow cytometry data) PMID:17531813; 2 more
- hrp3 (CHD family chromatin remodeller Hrp3): hrp3delta (deletion, Flow cytometry data) PMID:23173672
- tor2 (TORC1 serine/threonine protein kinase Tor2): tor2-L2048S (amino_acid_mutation, Not assayed or wild type, Flow cytometry data) PMID:22645648
- rpb1 (DNA-directed RNA polymerase II subunit Rpb1): rpb1-P986S (amino_acid_mutation, Not assayed or wild type, Flow cytometry data) PMID:9645434
- pst2 (Clr6 histone deacetylase complex subunit Pst2): pst2delta (deletion, Flow cytometry data) PMID:23173672
- rad55 (DNA recombination mediator, RecA family ATPase Rad55/Rhp55): rad55delta (deletion, Flow cytometry data) PMID:23173672
- sen1 (helicase Sen1): sen1delta (deletion, Flow cytometry data) PMID:23173672
- dcd1 (deoxycytidylate deaminase): dcd1delta (deletion, Flow cytometry data) PMID:22927644
- arz1 (armadillo repeat-containing zfs1 target protein 1): arz1delta (deletion, Flow cytometry data) PMID:23173672
- scd1 (RhoGEF Scd1): scd1delta (deletion, Flow cytometry data) PMID:23173672
- res2 (MBF transcription factor complex subunit Res2): res2delta (deletion, Flow cytometry data) PMID:7926774

Identifier: FYPO:0001974
Synonyms: increased amount of cells with 1C DNA content; increased number of cells containing 1C DNA
Parent terms: is a cell population phenotype; is a abnormal phenotype
